Organism: Homo sapiens
Source: Harmonizome dataset HMDB Metabolites of Enzymes
Set type: metabolite
Association: protein-metabolite associations by manual literature curation
Measurement: association by literature curation

Genes (120):
- AGK (acylglycerol kinase)
- AKAP13 (A-kinase anchoring protein 13)
- ARAF (A-Raf proto-oncogene, serine/threonine kinase)
- ARHGAP29 (Rho GTPase activating protein 29)
- ARHGAP45 (Rho GTPase activating protein 45)
- ARHGEF2 (Rho/Rac guanine nucleotide exchange factor 2)
- ARHGEF28 (Rho guanine nucleotide exchange factor 28)
- AWAT1 (acyl-CoA wax alcohol acyltransferase 1)
- AWAT2 (acyl-CoA wax alcohol acyltransferase 2)
- BRAF (B-Raf proto-oncogene, serine/threonine kinase)
- CDC42BPA (CDC42 binding protein kinase alpha)
- CDC42BPB (CDC42 binding protein kinase beta)
- CDC42BPG (CDC42 binding protein kinase gamma)
- CDIPT (CDP-diacylglycerol--inositol 3-phosphatidyltransferase)
- CDS1 (CDP-diacylglycerol synthase 1)
- CDS2 (CDP-diacylglycerol synthase 2)
- CEL (carboxyl ester lipase)
- CHN1 (chimerin 1)
- CHN2 (chimerin 2)
- CHPT1 (choline phosphotransferase 1)
- CIT (citron rho-interacting serine/threonine kinase)
- DAGLA (diacylglycerol lipase alpha)
- DAGLB (diacylglycerol lipase beta)
- DEF8 (differentially expressed in FDCP 8 homolog)
- DGAT1 (diacylglycerol O-acyltransferase 1)
- DGAT2 (diacylglycerol O-acyltransferase 2)
- DGAT2L6 (diacylglycerol O-acyltransferase 2 like 6)
- DGKA (diacylglycerol kinase alpha)
- DGKB (diacylglycerol kinase beta)
- DGKD (diacylglycerol kinase delta)
- DGKE (diacylglycerol kinase epsilon)
- DGKG (diacylglycerol kinase gamma)
- DGKH (diacylglycerol kinase eta)
- DGKI (diacylglycerol kinase iota)
- DGKK (diacylglycerol kinase kappa)
- DGKQ (diacylglycerol kinase theta)
- DGKZ (diacylglycerol kinase zeta)
- GAL3ST1 (galactose-3-O-sulfotransferase 1)
- GMIP (GEM interacting protein)
- KSR1 (kinase suppressor of ras 1)
- KSR2 (kinase suppressor of ras 2)
- LIPC (lipase C, hepatic type)
- LIPE (lipase E, hormone sensitive type)
- LIPF (lipase F, gastric type)
- LIPG (lipase G, endothelial type)
- LPL (lipoprotein lipase)
- MOGAT1 (monoacylglycerol O-acyltransferase 1)
- MOGAT2 (monoacylglycerol O-acyltransferase 2)
- MOGAT3 (monoacylglycerol O-acyltransferase 3)
- MYO9A (myosin IXA)
- MYO9B (myosin IXB)
- PCYT1A (phosphate cytidylyltransferase 1A, choline)
- PDZD8 (PDZ domain containing 8)
- PGS1 (phosphatidylglycerophosphate synthase 1)
- PITPNM1 (phosphatidylinositol transfer protein membrane associated 1)
- PLCB1 (phospholipase C beta 1)
- PLCB2 (phospholipase C beta 2)
- PLCB3 (phospholipase C beta 3)
- PLCB4 (phospholipase C beta 4)
- PLCD1 (phospholipase C delta 1)
- PLCD3 (phospholipase C delta 3)
- PLCD4 (phospholipase C delta 4)
- PLCE1 (phospholipase C epsilon 1)
- PLCG1 (phospholipase C gamma 1)
- PLCG2 (phospholipase C gamma 2)
- PLCH1 (phospholipase C eta 1)
- PLCH2 (phospholipase C eta 2)
- PLCZ1 (phospholipase C zeta 1)
- PLEKHM1 (pleckstrin homology and RUN domain containing M1)
- PLEKHM1P1 (pleckstrin homology and RUN domain containing M1 pseudogene 1)
- PLEKHM3 (pleckstrin homology domain containing M3)
- PLPP1 (phospholipid phosphatase 1)
- PLPP2 (phospholipid phosphatase 2)
- PLPP3 (phospholipid phosphatase 3)
- PNLIP (pancreatic lipase)
- PNLIPRP1 (pancreatic lipase related protein 1)
- PNLIPRP2 (pancreatic lipase related protein 2 (gene/pseudogene))
- PNLIPRP3 (pancreatic lipase related protein 3)
- PNPLA2 (patatin like domain 2, triacylglycerol lipase)
- PNPLA3 (patatin like domain 3, 1-acylglycerol-3-phosphate O-acyltransferase)
- PNPLA4 (patatin like domain 4, phospholipase and triacylglycerol lipase)
- PRKCA (protein kinase C alpha)
- PRKCB (protein kinase C beta)
- PRKCD (protein kinase C delta)
- PRKCE (protein kinase C epsilon)
- PRKCG (protein kinase C gamma)
- PRKCH (protein kinase C eta)
- PRKCI (protein kinase C iota)
- PRKCQ (protein kinase C theta)
- PRKCZ (protein kinase C zeta)
- PRKD1 (protein kinase D1)
- PRKD2 (protein kinase D2)
- PRKD3 (protein kinase D3)
- RACGAP1 (Rac GTPase activating protein 1)
- RAF1 (Raf-1 proto-oncogene, serine/threonine kinase)
- RAPGEF2 (Rap guanine nucleotide exchange factor 2)
- RASGRP1 (RAS guanyl releasing protein 1)
- RASGRP2 (RAS guanyl releasing protein 2)
- RASGRP3 (RAS guanyl releasing protein 3)
- RASGRP4 (RAS guanyl releasing protein 4)
- RASSF1 (Ras association domain family member 1)
- RASSF5 (Ras association domain family member 5)
- ROCK1 (Rho associated coiled-coil containing protein kinase 1)
- ROCK2 (Rho associated coiled-coil containing protein kinase 2)
- SGMS1 (sphingomyelin synthase 1)
- SGMS2 (sphingomyelin synthase 2)
- SNTG1 (syntrophin gamma 1)
- STAC (SH3 and cysteine rich domain)
- STAC2 (SH3 and cysteine rich domain 2)
- STAC3 (SH3 and cysteine rich domain 3)
- TNS2 (tensin 2)
- TRPC3 (transient receptor potential cation channel subfamily C member 3)
- TRPC6 (transient receptor potential cation channel subfamily C member 6)
- TRPC7 (transient receptor potential cation channel subfamily C member 7)
- UNC13A (unc-13 homolog A)
- UNC13B (unc-13 homolog B)
- UNC13C (unc-13 homolog C)
- VAV1 (vav guanine nucleotide exchange factor 1)
- VAV2 (vav guanine nucleotide exchange factor 2)
- VAV3 (vav guanine nucleotide exchange factor 3)

Set: DG(22:5(4Z,7Z,10Z,13Z,16Z)/18:4(6Z,9Z,12Z,15Z)/0:0)
Link: http://www.hmdb.ca/metabolites/HMDB07715
